Term: hyperlysinemia
Species: Homo sapiens
Database: DISEASES (Jensen lab), knowledge channel; confidence from 1 to 5
Description: An amino acid metabolic disorder that involves an abnormal increase of lysine in the blood.
Identifier: DOID:9274
Synonyms: AASS-related disorder; familial hyperlysinemia; familial hyperlysinemias; hyperlysinemias; hyperlysinemia type I; Hyperlysinuria With Hyperammonemia
Parent terms: is a Metabolic Brain Diseases, Inborn; is a amino acid metabolic disorder

Genes annotated directly (1):
- AASS (aminoadipate-semialdehyde synthase): confidence 5, MedlinePlus
